Infarction, Middle Cerebral Artery
Homo sapiens, Enrichr library DisGeNET

Set type: genes associated with a disease
Resource: https://www.disgenet.org

Genes (118):
- PLD1 (phospholipase D1)
- CXCL2 (C-X-C motif chemokine ligand 2)
- EIF2S1 (eukaryotic translation initiation factor 2 subunit alpha)
- ACE (angiotensin I converting enzyme)
- ALOX5 (arachidonate 5-lipoxygenase)
- EGR4 (early growth response 4)
- SLPI (secretory leukocyte peptidase inhibitor)
- GHSR (growth hormone secretagogue receptor)
- ELANE (elastase, neutrophil expressed)
- CXCR2 (C-X-C motif chemokine receptor 2)
- EGR2 (early growth response 2)
- AK1 (adenylate kinase 1)
- CCL2 (C-C motif chemokine ligand 2)
- TH (tyrosine hydroxylase)
- ERCC6 (ERCC excision repair 6, chromatin remodeling factor)
- RGMA (repulsive guidance molecule BMP co-receptor a)
- ICAM1 (intercellular adhesion molecule 1)
- HDAC9 (histone deacetylase 9)
- SLC12A2 (solute carrier family 12 member 2)
- DNMT3A (DNA methyltransferase 3 alpha)
- UPP1 (uridine phosphorylase 1)
- BAD (BCL2 associated agonist of cell death)
- DYNLL1 (dynein light chain LC8-type 1)
- BDNF (brain derived neurotrophic factor)
- PAWR (pro-apoptotic WT1 regulator)
- FADD (Fas associated via death domain)
- SERPINE1 (serpin family E member 1)
- HP (haptoglobin)
- CASP3 (caspase 3)
- CXCR3 (C-X-C motif chemokine receptor 3)
- MT3 (metallothionein 3)
- MTOR (mechanistic target of rapamycin kinase)
- BNIP3 (BCL2 interacting protein 3)
- AGT (angiotensinogen)
- AQP4 (aquaporin 4)
- PTPRZ1 (protein tyrosine phosphatase receptor type Z1)
- SIRT1 (sirtuin 1)
- EPN1 (epsin 1)
- NFKBIA (NFKB inhibitor alpha)
- PARP1 (poly(ADP-ribose) polymerase 1)
- IL6ST (interleukin 6 cytokine family signal transducer)
- HMGB1 (high mobility group box 1)
- SLC2A1 (solute carrier family 2 member 1)
- CRTC1 (CREB regulated transcription coactivator 1)
- ADORA1 (adenosine A1 receptor)
- HMOX1 (heme oxygenase 1)
- NOD2 (nucleotide binding oligomerization domain containing 2)
- RPL28 (ribosomal protein L28)
- SOD1 (superoxide dismutase 1)
- HDAC5 (histone deacetylase 5)
- BCL2 (BCL2 apoptosis regulator)
- PLAT (plasminogen activator, tissue type)
- IL11 (interleukin 11)
- EPCAM (epithelial cell adhesion molecule)
- FOS (Fos proto-oncogene, AP-1 transcription factor subunit)
- CSF3 (colony stimulating factor 3)
- IL4 (interleukin 4)
- GABRA6 (gamma-aminobutyric acid type A receptor subunit alpha6)
- STAT3 (signal transducer and activator of transcription 3)
- C3 (complement C3)
- IL13 (interleukin 13)
- HAS2 (hyaluronan synthase 2)
- SMO (smoothened, frizzled class receptor)
- CRH (corticotropin releasing hormone)
- HTRA2 (HtrA serine peptidase 2)
- ACE2 (angiotensin converting enzyme 2)
- GRPEL1 (GrpE like 1, mitochondrial)
- NQO1 (NAD(P)H quinone dehydrogenase 1)
- IL22 (interleukin 22)
- HDAC4 (histone deacetylase 4)
- AIFM1 (apoptosis inducing factor mitochondria associated 1)
- IRF4 (interferon regulatory factor 4)
- IL6R (interleukin 6 receptor)
- FGF21 (fibroblast growth factor 21)
- ATF3 (activating transcription factor 3)
- SERPINH1 (serpin family H member 1)
- AGER (advanced glycosylation end-product specific receptor)
- APOE (apolipoprotein E)
- NGFR (nerve growth factor receptor)
- RUNX1 (RUNX family transcription factor 1)
- BNIP3L (BCL2 interacting protein 3 like)
- HAMP (hepcidin antimicrobial peptide)
- IL5 (interleukin 5)
- CLDN5 (claudin 5)
- PLAU (plasminogen activator, urokinase)
- TNFAIP6 (TNF alpha induced protein 6)
- CCL7 (C-C motif chemokine ligand 7)
- EGR1 (early growth response 1)
- BECN1 (beclin 1)
- XDH (xanthine dehydrogenase)
- IL1B (interleukin 1 beta)
- EDN1 (endothelin 1)
- S100A5 (S100 calcium binding protein A5)
- JUNB (JunB proto-oncogene, AP-1 transcription factor subunit)
- NFE2L2 (NFE2 like bZIP transcription factor 2)
- ARC (activity regulated cytoskeleton associated protein)
- ABCC8 (ATP binding cassette subfamily C member 8)
- AP2B1 (adaptor related protein complex 2 subunit beta 1)
- BAX (BCL2 associated X, apoptosis regulator)
- MMP9 (matrix metallopeptidase 9)
- TNF (tumor necrosis factor)
- SPHK2 (sphingosine kinase 2)
- IGF1 (insulin like growth factor 1)
- HSPD1 (heat shock protein family D (Hsp60) member 1)
- SNAP91 (synaptosome associated protein 91)
- MAG (myelin associated glycoprotein)
- SERPINF1 (serpin family F member 1)
- CD86 (CD86 molecule)
- GHRL (ghrelin and obestatin prepropeptide)
- PDGFRA (platelet derived growth factor receptor alpha)
- HSPA4 (heat shock protein family A (Hsp70) member 4)
- PDGFRB (platelet derived growth factor receptor beta)
- NOS2 (nitric oxide synthase 2)
- OGG1 (8-oxoguanine DNA glycosylase)
- HIF1A (hypoxia inducible factor 1 subunit alpha)
- IL6 (interleukin 6)
- SOD2 (superoxide dismutase 2)
- NGF (nerve growth factor)
